biotin carboxylase activity
Sus scrofa, Gene Ontology annotations

Catalysis of the reaction: ATP + biotin-carboxyl-carrier protein + CO2 = ADP + phosphate + carboxybiotin-carboxyl-carrier protein.

Identifier: GO:0004075
Parent terms: is a ligase activity, forming carbon-nitrogen bonds
Aspect: molecular function
Evidence codes: IEA electronic annotation

Genes annotated directly: enables, IEA (5):
- ACACA (acetyl-CoA carboxylase alpha)
- ACACB (acetyl-CoA carboxylase beta)
- MCCC1 (methylcrotonyl-CoA carboxylase subunit 1)
- PC (pyruvate carboxylase)
- PCCA (propionyl-CoA carboxylase subunit alpha)
